KCNQ1 (Homo sapiens): relations recorded in MSigDB transcription factor motif sets

KCNQ1 has its expression controlled by DBP; ETS1; ETV4; HSF1; HSF2; MYOD1; SPI1; STAT6; TCF3.